Organism: Xenopus tropicalis
Source: Alliance of Genome Resources disease annotations
Evidence codes: IEA electronic annotation

Associated genes (2):
- cep290 (centrosomal protein 290): implicated via orthology, IEA based on CEP290 (Hsa)
- tmem67 (transmembrane protein 67): implicated via orthology, IEA based on TMEM67 (Hsa)

Disease: Bardet-Biedl syndrome 14
A Bardet-Biedl syndrome that has material basis in homozygous mutation in the CEP290 gene on chromosome 12q21.
Identifier: DOID:0110136
Synonyms: BBS14
Parent terms: is a Bardet-Biedl syndrome
